Organism: Homo sapiens
Source: DIANA-TarBase v9 (part 2 of 3)

Targets supported by HITS-CLIP, Microarrays, continued:
FBXW4 NCAM1 FGFR1 CKAP2L DYNC1I1 ADGRB3 PARPBP METRNL WDTC1 ST8SIA4 RTKN2 DMAP1 VEGFC FSD1 PTPRO CTC1 LRRTM3 HR DAGLA MYEF2 UBQLN4 THSD7A COBL SLITRK6 UBAC1
MSH2 CCDC85C H4C9 PATJ SLITRK3 DCAF16 PIP4K2A DNA2 FHIP1A ERCC6L HMMR TTF2 SDR39U1 KIF4A PPP2R3C TSPAN7 SYBU SPRY3 CHRM3 AKTIP BORA RIMS4 GPAT3

Targets supported by HITS-CLIP, Microarrays, PAR-CLIP (277):
CDC25A, ARHGAP23, RBL1, ADCY3, IPO9, BLVRB, CTNNBIP1, RFC5, CENPO, MAP4, FANCA, INTS1, AURKB, MYBL2, POLD1, DEPDC1, GPAT4, PLAGL1, GUCY1A1, TUBA1A, TARBP2, C6orf89, ECT2, PRR11, GAS2L3,
SHISAL1, DNASE1L1, TSR2, HSDL1, LMNB1, PSRC1, PPP4R1, H2AC12, SACK1D, KBTBD4, PLCXD1, TOM1, SLC35A4, RRM1, TUBD1, BAZ2A, BCAT2, PRMT6, POFUT1, SYT4, FANCI, TBC1D13, TMEM101, NCAPD3, SEMA3C,
RNF26, GTF3C6, INTS7, SFN, HELLS, GIGYF1, CDC45, FUBP1, PCNX3, CEP44, SIPA1L1, MELK, STK38, PNPLA2, TICRR, ANAPC11, BRCA2, STIL, MMS19, ASPM, ZGRF1, TOP2A, KIF1C, MYO19, ZNF703,
NCAPG2, UBR7, AURKA, SLC25A36, PAK1, TRIM26, E2F1, TNPO3, KITLG, TM7SF3, TMED8, CCNA2, CNNM3, KIF18A, CDT1, CIP2A, KIF18B, MCM7, PRKACA, PSMD3, CDKAL1, IGSF3, CIC, MACC1, MCM3,
GPCPD1, PLPP1, JPH1, KIF20B, RARG, SEMA3D, GPAA1, KIF23, ADGRL1, MCM6, STRADA, PIGB, GPD2, H2AC4, SLC71A2, ZC3H7B, DAG1, LRIG3, CDCA4, NFIB, PAWR, OIP5, TCF19, MPZL3, CCDC167,
ARHGDIA, GATAD2A, ANKFY1, RACGAP1, CDC7, PPP6R2, RNF43, ABCF1, PI4KB, CCNB1, RPA1, CAMKK2, GGA3, GPSM2, KIF13A, SPATS2L, PTBP2, RPS6KA5, ZFHX4, FAM117B, CDC6, TONSL, ODC1, SDC3, CIAPIN1,
LIN9, PHACTR4, PIEZO1, NCAPD2, DGCR2, E2F2, E2F7, INSIG1, LIG1, DUS1L, VPS4A, UNC5A, TMPO, CKAP5, ALDH3A2, DENND4B, H2AC14, POMGNT2, CRKL, RASSF5, PCNA, PHIP, CHTF18, FOXA1, MIF4GD,
VAMP8, POLE3, ORC6, NRBP1, H2AX, TFPI2, RRM2, DISP1, RANGAP1, KLHDC8B, ZNF687, NUP205, E2F8, LY6E, H4C4, TIMELESS, POLDIP2, POLE, PRKD2, TRPC4AP, KIFC1, C2CD5, FURIN, TK1, CYB561,
RUBCN, IFRD2, WWP2, RFC3, RTTN, DOLPP1, CARM1, PSKH1, DIAPH1, CEP55, STXBP5, SMC2, KIF14, MTFR1L, HACD2, MANEAL, CDCA7, ARIH2, NCAPG, PLA2G15, C3, CCND3, GSTCD, CITED2, CBX5,
PPIH, NAA60, MAP3K14, HMGB2, CENPF, PRC1, NHSL3, TCP11L1, RXRA, APOBEC3C, UBE2C, WDHD1, PAX9, RFC2, TTI1, SCAMP3, HADH, DLG5, LMAN2L, AADAT, ASF1B, ARID1A, SMYD5, PCDH7, GINS4,
TOPBP1, NASP, SLC29A1, TRIP13, SLC9A6, MIS18A, NUP210, TMEM97, CENPI, ZFYVE26, EXOSC9, NEMP1, ANLN, GPR63, NLRX1, POLH, SEMA6B, DEF8, SLC41A2, MATCAP2, DLGAP5, CSNK1G2, CCNF, BTG2, RNASEH2A,
TMT1A, NSD2

Targets supported by HITS-CLIP, Microarrays, PAR-CLIP, RNA-Seq (21):
ATG9A, SHCBP1, ANKRD52, MYBL1, CRYBG1, PLSCR4, FGFRL1, SMPD1, ADISSP, PHF19, SUN2, TRIAP1, LAPTM4A, GALNT7, TMEM87A, CUL4A, SNX12, SPG21, ENTREP3, SGMS2, SLC35D1

Targets supported by HITS-CLIP, Microarrays, PAR-CLIP, RNA-Seq, Western Blot, qPCR (1):
CDK6

Targets supported by HITS-CLIP, Microarrays, PAR-CLIP, RNA-Seq, qCLASH (3):
- TTLL12 (tubulin tyrosine ligase like 12)
- SRM (spermidine synthase)
- ABCF2 (ATP binding cassette subfamily F member 2)

Targets supported by HITS-CLIP, Microarrays, PAR-CLIP, qCLASH (7):
ARAF, CC2D1B, CTDSPL, GUCD1, POLR2L, RAB1B, SP2

Targets supported by HITS-CLIP, Microarrays, RNA-Seq (3):
STAC2, CACNA2D1, CDCA7L

Targets supported by HITS-CLIP, Microarrays, qCLASH (5):
PRPS2, RABL6, ANKMY2, H1-2, HMGCS2

Targets supported by HITS-CLIP, PAR-CLIP (2943):
AARS1, AATF, ABCA1, ABCA2, ABCA3, ABCB6, ABCC1, ABCC10, ABCC3, ABHD17B, ABHD2, ABHD4, ABI1, ABI2, ABL1, ABL2, ABR, ABTB2, ABTB3, ACACA, ACADSB, ACADVL, ACAP3, ACAT1, ACBD3,
ACLY, ACOT8, ACOX1, ACP2, ACSL4, ACSL5, ACTB, ACTG1, ACTN1, ACTN3, ACTN4, ACTR8, ACVR1B, ACVR2B, ADAM10, ADAM23, ADAR, ADCK2, ADCY1, ADCY5, ADCY6, ADD1, ADD3, ADGRA2, ADGRE5,
ADGRF5, ADH5, ADIPOR1, ADIPOR2, ADNP, ADNP2, ADRB1, AEN, AFAP1, AFF4, AFG2A, AFG3L2, AFTPH, AGAP1, AGAP3, AGFG1, AGO3, AGO4, AGPAT1, AGPAT5, AGPS, AGRN, AHCTF1, AHNAK, AHNAK2,
AJUBA, AK3, AKAP1, AKAP10, AKAP11, AKAP12, AKAP13, AKAP9, AKIRIN1, AKR1A1, AKT1S1, ALAS1, ALB, ALCAM, ALDH18A1, ALDH3B1, ALDH5A1, ALG2, ALG3, ALG8, ALKBH5, ALS2CL, AMBRA1, AMFR, AMMECR1L,
AMOTL1, AMOTL2, AMPD2, ANAPC2, ANGEL1, ANGEL2, ANKHD1-EIF4EBP3, ANKIB1, ANKRA2, ANKRD11, ANKRD12, ANKRD13C, ANKRD26, ANKRD27, ANKRD40, ANKRD44, ANKRD50, ANKS1A, ANP32E, ANTXR1, ANXA11, ANXA5, AP1G1, AP2A1, AP2B1,
AP3B1, AP3M1, AP5B1, APC, APEH, APEX1, APH1A, API5, APLP2, APP, APPL2, AQR, ARCN1, ARF1, ARF3, ARF4, ARF6, ARFGAP2, ARFGAP3, ARFGEF2, ARFGEF3, ARFIP2, ARFRP1, ARHGAP12, ARHGAP17,
ARHGAP30, ARHGAP32, ARHGAP35, ARHGAP5, ARHGEF10, ARHGEF11, ARHGEF12, ARHGEF18, ARHGEF3, ARHGEF7, ARID2, ARID4A, ARIH1, ARK2N, ARL14EP, ARL2BP, ARL4C, ARL5B, ARL8A, ARL8B, ARMC5, ARMCX2, ARMH3, ARNT2, ARPC2,
ARPC5L, ARPIN, ARPP19, ARRDC3, ASB1, ASB6, ASB8, ASCC3, ASH1L, ASIC1, ASNS, ASPH, ASXL1, ATAD2B, ATE1, ATF2, ATF6B, ATG13, ATG4B, ATG7, ATIC, ATL1, ATL2, ATL3, ATM,
ATOSA, ATP11B, ATP11C, ATP1A1, ATP1B1, ATP1B3, ATP2A2, ATP2B1, ATP2C1, ATP5F1A, ATP5F1B, ATP5MC3, ATP5PB, ATP6V1A, ATP6V1B2, ATP6V1C1, ATP6V1E1, ATP6V1H, ATPAF1, ATR, ATRAID, ATRIP, ATRN, ATRX, ATXN1,
ATXN1L, ATXN2, ATXN2L, ATXN7L1, ATXN7L3, ATXN7L3B, AVL9, AXIN2, AXL, B3GNT2, B4GALNT4, B4GALT3, B4GALT5, B4GAT1, BABAM2, BACC1, BACE2, BAG1, BAG4, BAG6, BAHD1, BAIAP3, BANP, BAP1, BAZ1B,
BAZ2B, BBX, BCAM, BCAP31, BCL2, BCL2L11, BCL9, BCL9L, BCOR, BCS1L, BDH1, BDP1, BECN1, BFAR, BHLHE22, BHLHE40, BICD1, BICRA, BICRAL, BID, BIRC2, BIRC6, BLMH, BLTP1, BLTP2,
BLTP3A, BMAL2, BMI1, BMP2, BMPR2, BNC2, BNIP2, BOD1, BPNT2, BPTF, BRAP, BRD1, BRD2, BRD4, BRD8, BRIX1, BRPF3, BRWD1, BRWD3, BSG, BTBD1, BTBD10, BTBD7, BTBD9, BTF3L4,
BTRC, BUB3, BZW1, C11orf24, C11orf68, C19orf47, C1orf21, C1orf216, C2CD2, C2CD4C, C5orf15, C5orf24, C6orf120, C6orf136, CAB39, CACNA1B, CACNA1G, CACNB2, CACUL1, CAD, CALCOCO2, CALM1, CALM2, CALR, CALU,
CAMK2A, CAMK2D, CAMK2G, CAMSAP1, CAMSAP2, CAMSAP3, CAMTA1, CAND1, CANT1, CANX, CAPN1, CAPN15, CAPRIN1, CAPZA1, CAPZB, CARD8, CARS1, CASC3, CASK, CASKIN2, CASP1, CASP3, CASZ1, CAV1, CBFA2T3,
CBLL1, CBR1, CBX4, CBX6, CCAR2, CCDC117, CCDC12, CCDC127, CCDC47, CCDC50, CCDC57, CCDC6, CCDC93, CCN2, CCN3, CCNC, CCND2, CCNDBP1, CCNE1, CCNG1, CCNJ, CCNT1, CCNT2, CCNYL1, CCP110,
CCT4, CCT6A, CCT7, CCT8, CD151, CD164, CD2AP, CD37, CD44, CD46, CD47, CD63, CD81, CD9, CDC16, CDC23, CDC25B, CDC37L1, CDC42, CDC42BPB, CDC42EP2, CDC42SE1, CDC42SE2, CDC50A, CDC5L,
CDIPT, CDK12, CDK13, CDK16, CDK19, CDK5R1, CDK8, CDKN2AIP, CDON, CDS2, CDV3, CDYL2, CEBPG, CEBPZ, CELF1, CELSR2, CELSR3, CEMIP2, CEP135, CEP152, CEP170B, CEP250, CEP350, CEP68, CEP76,
CEP85L, CEP97, CERS6, CERT1, CFAP20, CFLAR, CGAS, CGN, CHAC1, CHD1, CHD2, CHD3, CHD4, CHD5, CHD6, CHD7, CHD9, CHKA, CHM, CHMP1A, CHMP1B, CHMP3, CHMP4B, CHP1, CHPF,
CHPT1, CHST11, CHST15, CHUK, CIAO1, CILK1, CIRBP, CIZ1, CLASP1, CLCC1, CLCN3, CLCN5, CLEC2D, CLIP1, CLIP2, CLN3, CLOCK, CLPTM1L, CLPX, CLSTN1, CLTC, CLUH, CMIP, CMTM4, CMTM6,
CNBP, CNIH1, CNKSR3, CNN3, CNNM1, CNNM2, CNOT1, CNOT10, CNOT11, CNOT6, CNOT8, CNOT9, CNP, CNPPD1, CNPY3, CNTNAP1, COASY, COG5, COL12A1, COL18A1, COL1A1, COL1A2, COL25A1, COL4A5, COL6A1,
COL6A2, COL6A3, COL7A1, COLGALT1, COPA, COPB1, COPB2, COPG1, COPS2, COPS4, COPS6, COPS7A, COPS7B, COQ5, CORO1B, CORO1C, CORO7, CORO7-PAM16, COX10, COX5A, COX5B, COX7B, CPD, CPEB2, CPEB4,
CPNE1, CPNE3, CPSF2, CPSF6, CPSF7, CPT1A, CPT2, CPTP, CREB1, CREBBP, CREBL2, CREBRF, CREG1, CRIM1, CRLF3, CRNKL1, CRTC3, CRY2, CS, CSDE1, CSE1L, CSF1, CSK, CSNK1A1, CSNK1E,
CSNK1G3, CSNK2A1, CSPG4, CSRNP1, CSTF2T, CTBP1, CTBP2, CTCF, CTDSP2, CTNNB1, CTR9, CTSA, CTSB, CTSD, CTSL, CTTNBP2, CUL4B, CUL7, CWC22, CXCL5, CXXC1, CXXC4, CYB5B, CYB5D1, CYFIP1,
CYP26B1, CYP51A1, CYP7B1, CYRIB, DAB2IP, DAP, DAPK3, DBN1, DBNDD2, DCAF1, DCAF11, DCAF12, DCAF15, DCAF5, DCAF8, DCBLD2, DCP1A, DCTD, DCTN1, DCTN2, DCTN4, DCTN5, DCUN1D3, DCUN1D4, DDA1,
DDB1, DDHD1, DDI2, DDIT4, DDOST, DDR1, DDX21, DDX24, DDX41, DDX5, DDX52, DDX56, DDX6, DECR1, DEDD, DEK, DENND1A, DENND2B, DENND2D, DENND4C, DENND5A, DENND6A, DESI1, DGKA, DGKD,
DGKH, DGUOK, DHCR24, DHRS7B, DHX15, DHX16, DHX33, DHX36, DHX38, DHX40, DHX57, DHX9, DIDO1, DIP2A, DIP2B, DIS3, DKK1, DLD, DLGAP4, DLK2, DLST, DMPK, DMTF1, DMWD, DMXL1,
DMXL2, DNAJA1, DNAJB6, DNAJB9, DNAJC5, DNAJC6, DNAJC7, DNAJC8, DNM1L, DNM2, DNMBP, DNMT3A, DNPEP, DNTTIP1, DNTTIP2, DOCK1, DOCK3, DOCK5, DOK4, DOT1L, DPAGT1, DPP3, DPP8, DPY19L1, DPY19L4,
DR1, DRAM2, DRC4, DRD4, DROSHA, DSEL, DSG2, DSP, DST, DSTYK, DTWD1, DUS4L, DUSP16, DUSP22, DUSP4, DUSP5, DUSP6, DUSP8, DVL1, DVL3, DYNC1H1, DYNC1LI1, DYNC1LI2, DYNLL2, DYRK1A,
DYRK2, E2F3, E2F5, EAPP, EBF1, ECD, ECE1, ECHDC1, ECHS1, ECPAS, EDC3, EDC4, EDEM1, EDEM3, EDF1, EDIL3, EEA1, EED, EEF1A1, EEF2, EEIG1, EFCAB14, EFNA1, EFR3B, EFTUD2,
EGLN1, EGR1, EHBP1, EHD2, EHD3, EHMT2, EI24, EID1, EIF1AD, EIF1AX, EIF2AK4, EIF2S1, EIF2S2, EIF2S3, EIF3A, EIF3B, EIF3C, EIF3F, EIF3G, EIF4A1, EIF4A3, EIF4B, EIF4EBP2, EIF4G1, EIF4G2,
EIF4G3, EIF5, EIF5A, EIF5A2, EIF5AL1, EIF5B, ELAVL1, ELF1, ELF2, ELFN2, ELK3, ELK4, ELL, ELL2, ELOA, ELOVL1, ELOVL5, ELOVL6, ELP3, EMC1, EMD, EMP3, EMSY, ENAH, ENC1,
ENDOD1, ENPP4, ENPP5, ENSG00000249209, ENSG00000250644, ENSG00000263020, ENSG00000270299, ENSG00000284292, ENSG00000285304, ENTPD2, ENTPD4, ENTPD7, EP300, EPAS1, EPB41, EPC1, EPG5, EPHA2, EPHX1, EPRS1, ERBIN, ERC1, ERCC4, ERF, ERGIC1,
ERGIC3, ERH, ERI2, ERLIN2, ERO1A, ESPN, ESRP1, ESRP2, ESRRA, ESYT1, ETF1, ETNK1, ETV1, ETV3, ETV5, EVI5, EVPL, EXD2, EXOC1, EXOC4, EXOC5, EXOSC10, EXT2, EXTL3, EYA3,
FA2H, FADD, FADS1, FADS2, FAF2, FAM107B, FAM110C, FAM120B, FAM135A, FAM162A, FAM168A, FAM168B, FAM171A1, FAM199X, FAM20B, FAM217B, FAM222B, FAM43A, FAM91A1, FANCF, FAR1, FARP1, FARP2, FARSA, FARSB,
FASN, FASTKD4, FAT1, FAT4, FBN1, FBN2, FBRS, FBXL16, FBXL18, FBXL20, FBXL5, FBXO10, FBXO21, FBXO25, FBXO28, FBXO33, FBXO34, FBXO41, FBXO45, FBXO5, FBXO7, FBXO8, FBXW2, FBXW5, FBXW7,
FCF1, FCGBP, FCHO1, FCHSD1, FCHSD2, FDFT1, FDXR, FEM1A, FEM1B, FERRY3, FGFR3, FH, FHIP1B, FHIP2B, FHOD3, FITM2, FKBP10, FKBP1A, FKBP1B, FKBP8, FLCN, FLII, FLNB, FLNC, FLOT1,
FN1, FNBP1L, FNBP4, FNDC3A, FNDC3B, FNIP1, FOSL2, FOXC1, FOXK1, FOXO4, FOXP4, FRAS1, FREM2, FRK, FRS2, FRYL, FSD1L, FST, FTSJ3, FXR1, FXR2, FYRD1, FZD10, FZD3, FZD5,
FZD6, FZD7, G3BP1, G3BP2, G6PD, GABARAPL1, GABPB1, GABPB2, GALNT13, GAN, GANAB, GAPVD1, GARS1, GAS6, GATA2, GATAD1, GATAD2B, GATC, GBA1, GBF1, GCN1, GDI1, GDI2, GDPGP1, GEMIN4,
GFM2, GFOD1, GFOD2, GFPT1, GFRA1, GGA2, GGPS1, GID8, GIGYF2, GJA1, GJA3, GJC1, GJD2, GLG1, GLI2, GLMP, GLO1, GLS, GLT8D1, GLYR1, GMFB, GMPPB, GNA12, GNA13, GNAI2,
GNAI3, GNAQ, GNAS, GNB1, GNB2, GNG12, GNL3L, GOLGA2, GOLGA3, GOLGA4, GOLGA5, GOLGA7, GOLGB1, GON4L, GOPC, GOSR1, GOT1, GOT2, GPATCH2L, GPATCH4, GPATCH8, GPBP1, GPI, GPN1, GPN2,
GPR153, GPR157, GPR160, GPR161, GPR180, GPR27, GPRC5A, GPRC5C, GPRIN3, GPT2, GPX8, GRAMD1B, GRB2, GRB7, GREM2, GRHL2, GRIN1, GRIN2B, GRIN2D, GRINA, GRSF1, GSK3A, GSK3B, GSPT1, GSR,
GSTP1, GTF2H3, GTF2H4, GTF3C1, GTF3C4, GTF3C5, GTPBP10, GTPBP3, GTPBP4, GXYLT1, H2AC8, H2AZ2, H4C5, HACL2, HADHA, HAPSTR1, HBS1L, HCFC1, HDAC1, HDAC5, HDHD2, HDLBP, HEATR1, HEATR6, HECTD1,
HECTD4, HEG1, HELB, HERC1, HERC2, HERC4, HERPUD1, HEXB, HGH1, HGS, HGSNAT, HIC2, HIGD2A, HIKESHI, HIPK1, HIPK2, HIPK3, HIRA, HIVEP2, HIVEP3, HK1, HMCES, HMG20A, HMGA1, HMGA2,
HMGB1, HMGCS1, HMGN3, HMGN4, HMGXB4, HNRNPA1, HNRNPA2B1, HNRNPA3, HNRNPDL, HNRNPH3, HNRNPK, HNRNPL, HNRNPLL, HNRNPR, HOOK1, HOXA3, HPCAL1, HPS6, HS2ST1, HSD17B11, HSD17B12, HSF1, HSP90AA1, HSP90AB1, HSP90B1,
HSPA1B, HSPA4, HSPA8, HSPA9, HSPB6, HSPD1, HSPE1, HSPG2, HSPH1, HTR6, HTT, HUWE1, HYCC2, HYOU1, IARS1, IARS2, ICE1, ICMT, ID1, ID2, IDH1, IDH3B, IER2, IFFO2, IFIH1,
IFNAR1, IFT57, IGF1R, IGFBP2, IGFBP4, IGFBPL1, IGHMBP2, IGSF8, IGSF9, IKBKB, IL1RAP, IL6ST, ILF2, ILF3, ILRUN, IMMT, IMPDH1, INAFM1, INCENP, INF2, INIP, INO80D, INPP1, INPP5F, INPPL1,
INSR, INTS2, INTU, IP6K1, IPO13, IPO5, IPO7, IPO8, IQGAP1, IQSEC1, IQSEC2, IRAK4, IREB2, IRF2, IRF2BP2, IRF2BPL, IRF5, IRF9, IRGQ, IRS1, IRS2, ISG20L2, ISOC1, ITGA5, ITGA6,
ITGA9, ITGAV, ITGB4, ITGB5, ITGB8, ITM2B, ITM2C, ITPR1, ITPR3, ITPRID2, ITPRIP, ITPRIPL2, IVD, IVNS1ABP, JADE1, JADE2, JAG1, JAGN1, JAK1, JAKMIP2, JARID2, JKAMP, JMY, JOSD1, JUP,
KANSL1, KANSL2, KARS1, KAT6A, KAT6B, KAT8, KATNAL1, KBTBD2, KBTBD6, KBTBD8, KCMF1, KCNH2, KCNK6, KCNN4, KCTD12, KCTD15, KCTD20, KDM1A, KDM2A, KDM2B, KDM3A, KDM4A, KDM4B, KDM5A, KDM5B,
KDM5C, KDM5D, KDM7A, KEAP1, KHDC4, KHSRP, KIAA0825, KIAA0930, KIAA1549, KIAA2013, KIDINS220, KIF1A, KIF1B, KIF21A, KIF21B, KIF26A, KIF3B, KIF5A, KIF5B, KIFBP, KIRREL1, KLC1, KLC2, KLF10, KLF5,
KLF7, KLHDC3, KLHL11, KLHL18, KLHL20, KLHL24, KLHL42, KLHL5, KLHL9, KMT2A, KMT2B, KMT2C, KMT2D, KMT5B, KPNA1, KPNA4, KPNA5, KPNB1, KRAS, KTN1, KXD1, LAMA5, LAMB1, LAMB2, LAMP2,
LAMTOR3, LAPTM4B, LARP1B, LARP4, LARP4B, LARS1, LARS2, LATS1, LATS2, LCOR, LCP1, LDHA, LDLR, LEMD3, LETM1, LGALSL, LGR4, LHFPL6, LIFR, LIG4, LMBR1, LMBRD1, LMF2, LMNA, LMTK1,
LMTK2, LNPEP, LNPK, LONP1, LONRF1, LOXL2, LPAR1, LPCAT1, LPCAT4, LPIN1, LPL, LPP, LRBA, LRCH3, LRFN1, LRIF1, LRIG2, LRP1, LRP10, LRP6, LRP8, LRPPRC, LRRC1, LRRC3, LRRC47,
LRRC59, LRRC8B, LRRC8D, LRRFIP1, LRRFIP2, LSM11, LTA4H, LTBP1, LTBP2, LTBP3, LTBP4, LTBR, LUC7L, LUC7L3, LUZP1, LYST, LZTR1, MACF1, MACIR, MACROH2A1, MAD2L2, MADD, MAEA, MAFG, MAFK,
MAGED1, MAMLD1, MAN1A1, MAN1A2, MAN2A2, MAN2B2, MAP1B, MAP1S, MAP2K1, MAP3K11, MAP3K2, MAP3K21, MAP3K6, MAP3K7, MAP3K9, MAP4K2, MAP4K3, MAP4K4, MAPK1, MAPK3, MAPK7, MAPK8, MAPK8IP3, MAPK9, MAPKAP1,
MAPKAPK2, MAPRE1, MAPRE3, MARCHF5, MARCHF6, MARF1, MARK2, MARS1, MARVELD1, MAST3, MAT2A, MAT2B, MBD1, MBD6, MBNL2, MBOAT2, MBOAT7, MBTD1, MBTPS2, MCAT, MCL1, MCM3AP, MCRIP1, MCU, MDC1,
MDH2, MDM4, MDN1, MED1, MED11, MED12, MED13, MED13L, MED14, MED23, MED24, MED25, MED26, MEF2D, MEGF9, MEST, METAP1, METAP2, METTL14, METTL3, MEX3A, MFHAS1, MFN2, MGA, MGAT3,
MGAT4B, MGAT5, MGLL, MIA3, MICAL3, MICALL1, MID1, MIDEAS, MIDN, MIEF1, MIER2, MIGA1, MIMS1, MINDY1, MINK1, MIOS, MIS18BP1, MKNK1, MKNK2, MKRN1, MLLT10, MLLT6, MLXIP, MMADHC, MMD,
MMGT1, MMP14, MMP15, MMP3, MNT, MOB1A, MORC2, MORF4L1, MPHOSPH8, MPV17, MPZL1, MRGBP, MROH1, MROH6, MRPL13, MRPL15, MRPL17, MRPL20, MRPL27, MRPL3, MRPL4, MRPL40, MRPL44, MRPS18B, MRPS2,
MRRF, MRTFA, MRTFB, MSANTD7, MSH6, MSI2, MSL1, MSMO1, MST1R, MT1E, MTCL1, MTCL2, MTDH, MTERF3, MTF1, MTF2, MTHFD2, MTHFR, MTMR12, MTMR3, MTMR4, MTPN, MTR, MTREX, MTSS2,
MYCBP2, MYCL, MYCN, MYH14, MYH9, MYL12B, MYL6, MYLIP, MYO10, MYO18A, MYO1D, MYO5A, MYO5B, MYO9B, MYOF, MYRF, MYT1L, NAA15, NAA16, NAA25, NAA50, NAB1, NAB2, NACC1, NACC2,
NAP1L1, NAP1L4, NAPA, NARF, NARS2, NAT10, NAV1, NAV2, NBEAL2, NBR1, NCBP2AS2, NCBP3, NCDN, NCEH1, NCK1, NCKAP1, NCOA1, NCOA2, NCOA3, NCOA6, NCOR2, NDC1, NDFIP1, NDRG1, NDST1,
NDST2, NDUFB5, NDUFB8, NDUFC2, NDUFS8, NECAP1, NECTIN3, NECTIN4, NEMP2, NEO1, NET1, NEURL1, NEURL4, NF1, NF2, NFAT5, NFATC2, NFATC3, NFIC, NFIL3, NFIX, NFKB1, NFKB2, NFX1, NFYB,
NHLRC2, NHLRC3, NHS, NIBAN2, NIN, NIPA2, NIPBL, NIPSNAP1, NISCH, NIT1, NKD1, NLGN2, NMT1, NNT, NOA1, NOC4L, NOL6, NOL9, NOP2, NOP56, NOP58, NOP9, NOTCH2, NOTCH3, NOTCH4,
NPAT, NPC1, NPEPPS, NPLOC4, NPM1, NPR1, NPTN, NPTX2, NR2C2, NR2F6, NR3C1, NR4A1, NR4A2, NRAS, NRDC, NRIP1, NRP2, NSD1, NSD3, NSF, NSG1, NSUN3, NSUN5, NT5DC2, NUCB1,
NUDCD3, NUDT21, NUDT3, NUDT5, NUFIP2, NUMA1, NUMB, NUMBL, NUP133, NUP153, NUP155, NUP160, NUP188, NUP214, NUP37, NUP50, NUP58, NUP62, NUP88, NUP98, NUTF2, OBI1, OGA, OGDH, OGT,
OLR1, ONECUT2, ORC4, ORC5, ORMDL3, OS9, OSBP, OSBPL3, OSR2, OSTF1, OSTM1, OTUD7B, OTULIN, OTX1, OXA1L, OXR1, OXSM, OXSR1, OXTR, P3H3, PABPC1, PABPC4, PACS1, PACS2, PACSIN3,
PADI2, PAFAH1B1, PAG1, PAGR1, PAICS, PAK2, PALLD, PALM, PALM2AKAP2, PALS1, PAM, PAN3, PANK1, PANK3, PANX1, PAPOLA, PAPOLG, PAQR9, PARN, PATL1, PBX1, PC, PCBP1, PCDH1, PCDH17,
PCDHA11, PCDHA12, PCDHA5, PCDHA9, PCDHB11, PCDHGB5, PCGF2, PCGF5, PCM1, PCMT1, PCMTD1, PCNX1, PCNX2, PCSK1, PDCD7, PDE12, PDE4B, PDHX, PDIA4, PDIA6, PDIK1L, PDK3, PDK4, PDPK1, PDPR,
PDS5A, PDS5B, PDXK, PDZD8, PEAK1, PEDS1, PEDS1-UBE2V1, PEG10, PELP1, PER1, PEX19, PEX26, PEX6, PFAS, PFKL, PFKM, PFN1, PGD, PGK1, PGM2, PGRMC1, PGRMC2, PGS1, PHB1, PHC2,
PHC3, PHF12, PHF2, PHF20, PHF20L1, PHF3, PHF6, PHKA1, PHKB, PHLDA1, PHLDB1, PHLPP2, PHTF1, PICALM, PIGG, PIGM, PIGO, PIGT, PIK3AP1, PIK3C2B, PIK3CB, PIK3R1, PIKFYVE, PIM3, PIP4K2C,
PITHD1, PITPNA, PITPNM3, PJA1, PKD1, PKM, PKN1, PKN2, PLAG1, PLAGL2, PLAU, PLCB3, PLCG1, PLD3, PLEC, PLEKHA1, PLEKHA3, PLEKHA6, PLEKHA7, PLEKHB2, PLEKHF2, PLEKHM2, PLK2, PLP2, PLPBP,
PLPP6, PLRG1, PLS3, PLXNA1, PLXNA2, PLXNB2, PLXND1, PMPCA, PNISR, PNN, PNPLA3, PNPLA6, PNPO, POC1B-GALNT4, PODXL, PODXL2, POGZ, POLR1A, POLR1B, POLR1F, POLR2D, POLR2G, POLR3A, POLR3C, POLR3E,
POLRMT, POM121C, POMK, POMT1, PON2, POP1, POP7, POPDC1, POSTN, POU2F1, PPA1, PPARA, PPAT, PPFIA3, PPIB, PPIF, PPIG, PPIL4, PPIP5K2, PPM1D, PPM1E, PPM1K, PPME1, PPP1CC, PPP1R11,
PPP1R12A, PPP1R12B, PPP1R16B, PPP1R18, PPP1R2, PPP2R1A, PPP2R1B, PPP2R2A, PPP2R2D, PPP2R5C, PPP2R5D, PPP2R5E, PPP3CB, PPP3CC, PPP4R2, PPP6R1, PPP6R3, PPRC1, PPWD1, PRAG1, PRDM1, PRDM15, PRDM4, PRDX3, PRDX5,
PRELID1, PREP, PREPL, PRKAA2, PRKAB2, PRKAG2, PRKAR1A, PRKCA, PRKCE, PRKCSH, PRKD3, PRKDC, PRMT2IP, PROSER1, PRP4K, PRPF19, PRPF3, PRPF31, PRPF39, PRPF6, PRPF8, PRR12, PRR13, PRR14L, PRR3,
PRRC1, PRRC2A, PRRC2C, PRTG, PSAP, PSAT1, PSD3, PSD4, PSEN1, PSEN2, PSMA4, PSMA6, PSMB1, PSMB3, PSMB4, PSMB6, PSMC2, PSMC3, PSMD1, PSMD11, PSMD2, PSMD4, PSMD7, PSMD8, PSME3,
PSME3IP1, PTAR1, PTBP3, PTCD2, PTCD3, PTDSS1, PTGES3, PTGS2, PTHLH, PTK2B, PTP4A2, PTPDC1, PTPMT1, PTPN1, PTPN14, PTPRF, PTPRG, PTPRJ, PTPRK, PTPRU, PTTG1IP, PUF60, PUM1, PUM2, PURB,
PUS7L, PWWP2A, PXDN, PXN, PYCR2, PYGB, PYGL, QARS1, QKI, QPCTL, QRSL1, QSER1, QSOX2, R3HDM2, RAB10, RAB11B, RAB11FIP1, RAB11FIP2, RAB12, RAB3GAP2, RAB5C, RAB7A, RAB8A, RAB8B, RABGEF1,
RABGGTA, RAD1, RAD21, RAD23B, RAD54L2, RAE1, RAF1, RAI1, RALBP1, RALGAPB, RALGDS, RALGPS2, RALY, RAMAC, RANBP6, RAP1A, RAP1GAP2, RAP1GDS1, RAP2A, RAP2B, RAP2C, RAPGEF1, RAPH1, RARS1, RASA1,
RASA2, RASGRF1, RASGRF2, RAVER2, RBBP6, RBBP7, RBFOX2, RBM10, RBM12, RBM12B, RBM14, RBM15B, RBM22, RBM24, RBM26, RBM27, RBM28, RBM3, RBM33, RBM42, RBM47, RBM4B, RBM5, RBM8A, RBMS1,
RBMS2, RC3H1, RC3H2, RCC1L, RCHY1, RCOR1, RDH11, RDH13, RDX, RECK, REL, RELA, RELCH, REPIN1, RER1, RERE, RESF1, RETREG3, RETSAT, REV1, REV3L, RFC1, RFT1, RFX7, RGMB,
RGP1, RGS2, RGS3, RGS5, RHOA, RHOB, RHOBTB3, RHOC, RHOT1, RIC1, RIC8A, RIF1, RIMS3, RINT1, RIOK3, RIPK2, RLIM, RMC1, RMND1, RMND5A, RNF103, RNF114, RNF123, RNF125, RNF138,
RNF168, RNF19A, RNF2, RNF213, RNF217, RNF220, RNF44, RNGTT, RNMT, ROCK1, RORA, RPE, RPL13A, RPL35A, RPLP0, RPLP1, RPN1, RPN2, RPRD1A, RPRD2, RPS23, RPS3, RPS5, RPS6, RPS6KA3,
RPS6KB1, RPS6KC1, RPTOR, RPUSD3, RRAGC, RREB1, RRM2B, RRN3, RRP12, RRP1B, RSAD1, RSBN1, RSF1, RTCB, RTL10, RTN3, RTN4, RUNX1T1, RUSC1, RUVBL1, RWDD1, RWDD2A, RYBP, SAC3D1, SACS,
SAE1, SALL1, SALL3, SAMD1, SAMD8, SAR1A, SARS1, SARS2, SAT1, SAV1, SBDS, SC5D, SCAF11, SCAF4, SCAF8, SCAI, SCAMP1, SCAMP4, SCAP, SCD, SCML1, SCN2A, SCN8A, SCNM1, SCO1,
SCOC, SCP2, SCRIB, SCYL1, SCYL2, SCYL3, SDAD1, SDC4, SDCBP, SDE2, SDHA, SEC14L1, SEC16A, SEC22A, SEC22B, SEC23A, SEC23IP, SEC24A, SEC31A, SEC61A1, SECISBP2L, SEH1L, SEL1L, SEL1L3, SELENBP1,
SEMA3F, SEMA4C, SEMA6C, SEMA6D, SEMA7A, SENP1, SENP3, SENP5, SEPTIN2, SEPTIN3, SEPTIN9, SERAC1, SERBP1, SERINC1, SERINC2, SERINC3, SERP1, SERPINB9, SERPINH1, SESN1, SESN2, SESN3, SESTD1, SET, SETD1A,
SETD1B, SETD2, SETD5, SETD6, SETX, SEZ6L2, SF1, SF3B1, SF3B2, SF3B3, SF3B4, SFSWAP, SFT2D1, SFT2D2, SGSH, SH2D2A, SH3BP5L, SH3GLB1, SH3PXD2A, SHANK2, SHANK3, SHC1, SHISA4, SHISA5, SHKBP1,
SHMT2, SHOC2, SHPK, SHROOM3, SIAH1, SIAH2, SIK1, SIK2, SIK3, SIKE1, SIL1, SIN3A, SINHCAF, SIPA1L2, SIRAL1, SIRPA, SIX4, SIX5, SKI, SKIC2, SKIC8, SLAIN2, SLAMF7, SLBP, SLC10A3,
SLC11A2, SLC12A4, SLC15A4, SLC16A1, SLC16A14, SLC16A2, SLC16A3, SLC16A7, SLC17A5, SLC19A2, SLC1A4, SLC1A5, SLC20A1, SLC20A2, SLC22A23, SLC22A5, SLC25A11, SLC25A3, SLC25A44, SLC25A5, SLC26A11, SLC26A6, SLC27A4, SLC29A2, SLC2A1,
SLC2A3, SLC30A1, SLC30A7, SLC30A8, SLC31A1, SLC35B1, SLC35B2, SLC35C1, SLC35E2B, SLC35F2, SLC35F5, SLC35F6, SLC35H1, SLC36A1, SLC37A3, SLC38A1, SLC38A12, SLC38A2, SLC38A5, SLC38A7, SLC39A1, SLC39A13, SLC39A3, SLC39A9, SLC3A2,
SLC43A1, SLC44A1, SLC44A2, SLC49A4, SLC4A2, SLC4A3, SLC4A7, SLC50A1, SLC5A3, SLC60A1, SLC61A1, SLC66A2, SLC67A1, SLC6A8, SLC6A9, SLC71A1, SLC75A1, SLC7A1, SLC7A2, SLC7A5, SLC7A6, SLC9A1, SLIT3, SLITRK1, SLMAP,
SLU7, SMAD2, SMAD3, SMAD4, SMAD5, SMAD7, SMAP1, SMARCA1, SMARCA4, SMARCA5, SMARCAD1, SMARCC2, SMARCD1, SMARCD2, SMCR8, SMG1, SMG7, SMG9, SMIM13, SMIM15, SMURF1, SMURF2, SND1, SNRNP200, SNRNP40,
SNRNP48, SNRPA, SNRPB, SNRPC, SNX11, SNX13, SNX16, SNX17, SNX19, SNX24, SNX25, SNX33, SNX4, SNX5, SOAT1, SOCS5, SOCS6, SOCS7, SON, SORL1, SOWAHC, SP1, SP3, SPAST, SPATA13,
SPATA2L, SPATS2, SPCS3, SPECC1L, SPEN, SPIN1, SPINT1, SPNS1, SPPL2B, SPPL3, SPR, SPRED1, SPRED2, SPRED3, SPRY4, SPTAN1, SPTBN1, SPTBN2, SPTLC2, SPTY2D1, SRCAP, SREBF1, SREBF2, SREK1, SRGAP1,
SRP72, SRPK2, SRPRA, SRPRB, SRRM1, SRRM2, SRSF1, SRSF10, SRSF11, SRSF2, SRSF9, SS18L1, SSB, SSH1, SSH2, SSR2, SSR3, SSRP1, SSU72, STAG1, STAM, STARD10, STARD4, STARD7, STAT1,
STAT3, STAU1, STIMATE, STIP1, STK17B, STK24, STK35, STK36, STK38L, STK40, STMN3, STRN, STRN4, STT3A, STX11, STX16, STX1A, STX1B, STX3, STX6, STXBP1, STXBP2, STXBP3, SUCLA2, SUCLG1,
SUFU, SUGP2, SUN1, SUOX, SUPT16H, SUPT5H, SUPT7L, SUPV3L1, SURF4, SUSD6, SUZ12, SV2A, SYDE1, SYMPK, SYN2, SYNCRIP, SYNE1, SYNE3, SYNGAP1, SYNGR2, SYNJ1, SYNRG, SYPL1, SZT2, TAB3,
TACC1, TACC2, TADA2B, TAF13, TAF15, TAF4, TAF4B, TAF5, TAF6, TAGLN2, TANC2, TAOK1, TAOK2, TAP1, TAP2, TARS2, TASOR2, TBC1D20, TBC1D9, TBC1D9B, TBCC, TBCD, TBCEL, TBCK, TBL1X,
TBL1XR1, TBP, TBPL1, TBR1, TBX2, TCEAL9, TCERG1, TCF12, TCF25, TCF3, TCP1, TDP2, TEAD1, TEAD2, TECPR2, TEFM, TENM2, TENT4A, TENT4B, TENT5C, TET1, TET3, TEX2, TFAM, TFDP2,
TFG, TFRC, TGFB2, TGFBR1, TGFBR2, TGFBRAP1, TGIF1, TGOLN2, THAP1, THBS1, THRA, THSD4, THY1, TIA1, TIAM1, TIMM44, TIMMDC1, TIMP2, TK2, TLE3, TLE4, TLK1, TLN1, TLN2, TM2D3,
TM4SF1, TM9SF2, TM9SF3, TM9SF4, TMBIM1, TMC6, TMCC1, TMED10, TMED2, TMED3, TMED5, TMED9, TMEM115, TMEM131, TMEM145, TMEM147, TMEM161B, TMEM164, TMEM167A, TMEM167B, TMEM171, TMEM178B, TMEM179B, TMEM181, TMEM184B,
TMEM185B, TMEM223, TMEM245, TMEM248, TMEM254, TMEM259, TMEM263, TMEM33, TMEM50B, TMEM59, TMEM63B, TMEM64, TMOD2, TMTC3, TMX3, TNFAIP1, TNFAIP3, TNFRSF10B, TNIK, TNKS, TNPO1, TNPO2, TNRC18, TNRC6B, TNRC6C,
TOB2, TOE1, TOMM20, TOMM6, TOP2B, TOPORS, TOR1A, TOR1AIP2, TOR1B, TOX2, TP53INP1, TPCN1, TPCN2, TPD52L2, TPGS1, TPI1, TPK1, TPP1, TPRA1, TRA2A, TRAF3, TRAF4, TRAF7, TRAFD1, TRAM1,
TRAM2, TRAPPC1, TRAPPC10, TRAPPC2B, TRAPPC8, TRIM28, TRIM33, TRIM35, TRIM37, TRIM41, TRIM44, TRIM47, TRIM54, TRIM71, TRIO, TRIP10, TRIP11, TRIP12, TRIQK, TRMT112, TRPC1, TRPM7, TRPS1, TRRAP, TSC1

microRNA: hsa-miR-107
